Organism: Mus musculus (genes given as human orthologs)
Source: Harmonizome dataset MPO Gene-Phenotype Associations
Set type: phenotype
Association: gene-phenotype associations from phenotyping studies of knockout mice
Measurement: association by various assays depending on phenotype

Genes (528):
KATNB1, PRL, PEPD, PLAG1, MSH4, LHB, CDKN2C, EGR4, PEX7, RARG, MAP7, CDK2, BRCA1, DMRT1, CCNA1, FANCG, INHBA, EHD4, BMP8A, GSTK1, TP53, TCF21, FKBP4, KCNJ6, LGR4,
KDM4D, CDK4, FKBP6, TKT, MECP2, PAFAH1B2, CPAP, PRDM9, VGF, CDKN1B, KISS1R, TBC1D20, GADD45G, AKAP9, OTX2, HTR1B, RBP1, GNPAT, AQP8, LOC101929327, MAB21L1, PFDN5, UBE2B, LHX1, SLC26A4,
ELMO1, APEX1, RARA, ACSBG1, DMRTC2, MORC1, BDKRB2, PSMC3IP, SRD5A2, KDM3A, TSN, MEI1, PDPK1, ASPM, SYCE3, LEP, NUP210L, ATR, EPB41L2, CDKN1C, FSHB, SYCE2, SPTBN1, KLHL10, BCO2,
NOG, BCS1L, ATM, NR2C2, MEIOB, ADGRG2, INPP5B, KISS1, CGA, DMC1, LHX9, TYR, RANBP9, USP2, SGO2, RAD51C, BUB1, MEI4, HMGA1, RAD23B, CSF1, MDC1, SYCE1, BOLL, TBXT,
PCYT1B, PICK1, RXFP1, AGTPBP1, SNORD50A, MYBL1, GAL3ST1, MOV10L1, POLG, SOHLH1, FANCA, DRD2, TAF7L, PRDX4, LRP2, NANOS3, PTH2, PEG3, UBB, AFF4, SGPL1, MAD2L2, TAS1R1, FAM20C, LMNA,
AQP1, ENO4, ZNF274, SPATA22, GBA2, NEK1, DEDD, KATNAL1, XPA, MSH5, DDX4, WDR48, SLC4A2, JAM3, GATA4, TGFB2, DKKL1, AMPH, SPMAP2, TIMP1, FHL5, MCM8, E2F1, DAZAP1, PIWIL1,
MCM9, SOX2, SOX3, AMH, CPEB1, YBX2, ING2, PRDM1, FANCL, KIT, GGT1, PDCD4, TDRD7, PORCN, NCOA2, AGO4, ABCA1, ATN1, MAP2, TDRD9, PUM2, CENPB, PSAP, MAN2A2, OTX1,
PCSK1, FYN, FUS, VIP, VIPR2, RABL2A, WT1, MAEL, SCMH1, CTCFL, APC, SFRP1, TASP1, GJA1, ARL4A, EPHA4, ACP3, SMAD1, CLCN2, GTSF1, KITLG, CCND2, DNAJA1, CREB3L4, PIWIL2,
SUN1, SPO11, TAF4B, ARID5B, CCNE2, SYCP1, HORMAD1, SMPD3, SLC9A3, GALNT3, M1AP, MYO6, NKD1, SP4, CTSV, GPRC6A, AR, SERPINF1, LRAT, DMTF1, PTEN, APAF1, HORMAD2, LBR, TSC22D3,
ADRA1B, BAD, ARX, EAF2, CDKN2A, FANCC, TDRD6, FANCM, SOX8, PROKR2, TBPL1, BCL2L2, HMGA2, SCRIB, ALMS1, EGR1, BAX, HSPA4, SPAG16, FNDC3A, ATXN2, HOXA11, CAMK4, PTCH1, EFEMP1,
TINF2, ASB1, ELOVL2, MSMB, KL, LAMA2, SIRT1, JMJD1C, NR1H2, LZTS2, CIB1, CREM, GAMT, RNF17, SERPINE2, NR5A2, NPC1, ZNF148, AKAP12, EMX2, DHCR24, SULT1E1, LEPR, PATZ1, BRD4,
SNORD50B, WDR77, TIAL1, SYCP3, PLAU, GDF7, ASZ1, DPY19L2, PIP, SAFB, GTF2A1, NCOA1, OCLN, TEX15, INHA, JUND, NOS1, TEX14, SPINK2, FOS, PLD6, OSR1, HMOX1, WWOX, DHH,
ROR2, ZGLP1, FGF10, BMP4, LHX3, OCA2, RLN1, AKT1, SIAH1, NPHP1, CADM1, SLX4, SH2B1, KMT2E, SBF1, E2F6, PPP1CC, CRISP1, FMR1, TDRD1, RNF168, ESR2, NR5A1, DLG1, ZC3HC1,
SLC14A2, FADS2, FSHR, SH2D3C, EXO1, HOXA13, DYNLT2, PIN1, B4GALT1, ALKBH1, RAD18, FXR1, SLC25A31, STC2, LAMC1, ZFP42, HOXA10, PAX2, CHTF18, USP1, HIP1, ACVR2A, CNBD2, SCG5, FOXP3,
PHF13, VPS54, CHST8, TDRD5, KIF18A, REC8, PIWIL4, TERT, CDKN2D, PANK2, GTF2I, PER2, PTTG1, LIMK2, ALKBH5, FANCD2, B4GALNT1, STRBP, LIPE, CCDC169-SOHLH2, SCARA5, MCPH1, RXFP2, RET, CLDN11,
STAT5A, SERPINA5, FGF9, BGLAP, DNMT3L, BCL2L1, VDR, DNAJC5, ZBTB16, EIF4G3, CYP19A1, PLK4, TERC, HMGB2, NKX3-1, FOXC1, MNS1, UTP14C, SLC19A2, PARL, AGPS, ARHGDIA, SLC19A1, UBE3A, TDRKH,
HSF2, ATAT1, PAFAH1B1, ESR1, MARK2, DAZ2, ERCC2, ADIPOR2, LASP1, MEN1, UACA, MLH3, YBX3, NR0B1, GHR, STUB1, SLC12A2, PAPOLB, IP6K1, EDA, TRAF6, EBF2, PSIP1, SIX5, PUM1,
PRLR, NKX2-1, HSP90AA1, CA2, CLPP, HELQ, CXCR2, STX2, HOXD13, ACOX1, PPM1D, BMP5, CYP26B1, STAR, HSD17B4, LMTK2, DDX25, SEPTIN12, SLC14A1, PLCB1, INS, GOLGA3, EIF2S2, OTC, NANOS2,
ADRM1, MAP3K4, LACTB2, TNF, ZPBP, PMS2, ZNF384, HPRT1, NDC1, RAD21L1, RXRB, TBC1D4, BRCA2, CBX3, NHLH2, NXF2, GAL, CYP11A1, MXI1, CUL4A, HOXB13, SNAI2, HDAC2, INSL3, PLEKHA5,
RBP4, VRK1, RNF8, PTP4A2, DND1, MGAT2, CCNB1IP1, NPEPPS, NR0B2, TPST2, FEM1B, SYCP2, CDKN1A, AMHR2, NOS2, GNRHR, CD59, UBR2, NPPC, INSL6, NECTIN2, PLEKHA1, HEXB, CKS2, EWSR1,
SMC1B, TP63, HFM1, MLH1, TRIP13, AHR, GNRH1, PTDSS2, FGFR2, CDK16, GATM, SNRPE, TMF1, WHRN, GNPTAB, BMP8B, NRTN, TMPRSS11A, BMAL1, OVOL1, PAX8, ETV5, HSPA2, EHD1, CNOT7,
H2AX, SKP2, LHCGR

Gene list: abnormal male reproductive gland morphology
any structural anomaly of any sex gland that is part of the male reproductive system (Mammalian Phenotype Ontology, MP_0013325)
Link: http://www.informatics.jax.org/searches/Phat.cgi?id=MP:0013325
